Organism: Homo sapiens
Source: Probes & Drugs

Targets (5):
- NR1H2 (nuclear receptor subfamily 1 group H member 2): agonist; biochemical pActivity 8.2; cellular pActivity 5.97
- NR1H3 (nuclear receptor subfamily 1 group H member 3): agonist; biochemical pActivity 7.9; cellular pActivity 5.75
- PPARA (peroxisome proliferator activated receptor alpha): biochemical pActivity 6.55
- PPARD (peroxisome proliferator activated receptor delta): agonist; biochemical pActivity 9.0
- PPARG (peroxisome proliferator activated receptor gamma): agonist; biochemical pActivity 7.85

Compound: L-783483
